# elevated serum creatine phosphokinase

Organism: Homo sapiens
Source: Harmonizome dataset HPO Gene-Disease Associations
Set type: phenotype
Association: gene-phenotype associations by mapping disease genes to disease phenotypes
Measurement: association by data aggregation

An elevation of the level of the enzyme creatine kinase (also known as creatine phosphokinase, CPK; EC 2.7.3.2) in the blood. CPK levels can be elevated in a number of clinical disorders such as myocardial infarction, rhabdomyolysis, and muscular dystrophy. (Human Phenotype Ontology, HP_0003236)

Genes (114):
CHKB PLEC LDHA SLC25A20 DPM1 ENO3 PGAM2 PGM1 AGL DAG1 GAA ANO5 LARGE1 CNBP NEB TK2 DNM2 TSFM FKTN CPT2 FLNC ITGA7 BAG3 GNE SETX
CAVIN1 POLG SCN4A AIFM1 SYNE1 CAV3 HNRNPDL TCAP POMT2 MYOT MGME1 TMEM165 DYSF COL6A2 PLEKHG5 LMNA ACADVL ACTA1 COQ2 DNAJB6 FHL1 OCRL POMT1 EMD FAM111B
XK LAMP2 DPM2 KCNA1 TRPV4 COL4A1 AR TRIM32 STIM1 PHKA1 SUCLA2 CRYAB DPM3 COG8 SLC16A1 SYNE2 PYGM SGCA DMGDH MYH14 CPT1A FKRP VPS13A SGCB MVK
CRPPA DNA2 PNPLA2 LPIN1 TRAPPC11 RBCK1 GMPPB VCP GOSR2 HINT1 B3GALNT2 TIA1 POMGNT1 GFPT1 COL9A3 TTN DMD B3GNT1 COL6A3 TFG ISCU LDB3 SGCG SIL1 ORAI1
POLG2 B4GALT1 CAPN3 MYF6 RYR1 NSUN2 MYH7 C19orf12 POMK COL6A1 MATR3 DOK7 LAMA2 PLA2G6

Link: http://compbio.charite.de/hpoweb/showterm?id=HP:0003236
